# arteriovenous hemangioma/malformation

Organism: Homo sapiens
Source: GenCC gene-disease validity submissions

Genes (1):
- GPRASP1 (G protein-coupled receptor associated sorting protein 1): moderate (x-linked, PanelApp Australia) PMID:37787182

Identifier: MONDO:0001256
